# malignant fibrous histiocytoma

Organism: Danio rerio
Source: Alliance of Genome Resources disease annotations
Evidence codes: IEA electronic annotation

The most commonly diagnosed soft tissue sarcoma. It is a neoplasm with a fibrohistiocytic appearance found chiefly in later adult life, with peak incidence in the 7th decade.

Associated genes (3):
- creb1a (cAMP responsive element binding protein 1a): implicated via orthology, IEA based on CREB1 (Hsa)
- creb1b (cAMP responsive element binding protein 1b): implicated via orthology, IEA based on CREB1 (Hsa)
- ppargc1a (peroxisome proliferator-activated receptor gamma, coactivator 1 alpha): implicated via orthology, IEA based on PPARGC1A (Hsa)

Identifier: DOID:1907
Synonyms: Fibroxanthosarcoma; malignant fibrohistiocytic tumor; malignant fibrohistiocytic tumors; malignant fibrous histiocytomas; malignant fibroxanthoma; MFH
Parent terms: is a sarcoma; is a histiocytoma; is a undifferentiated sarcoma
